# 178 positive hits from CRISPR screen of Heaton et al. in A549-ACE2 cells

Organism: Homo sapiens
Source: Enrichr library COVID-19 Related Gene Sets 2021
Set type: gene sets from coronavirus studies: infection signatures, host interactors and screen hits
Resource: https://maayanlab.cloud/covid19/

Genes (170):
KRT40, SOSTDC1, S100B, PHLDA3, NSMCE4A, MYCL, KCNH3, TINAG, XKRX, MEIS2, PPP3CA, CEP128, DDX43, DUOX1, CSN3, GPATCH3, RNF41, CGB2, GRTP1, BUD13, FAM229A, ATP1A4, L3MBTL1, CSRNP2, ADORA1,
BRF2, MNAT1, CRP, GPALPP1, CD4, NMI, MRPL16, ZBTB3, OXCT1, SCARA3, RAB5A, UGCG, GOT1L1, BROX, SLC5A7, TPPP3, AGPS, NUDT10, LRRN3, PCDHGB2, TMEM115, PIK3R2, NDST3, NDUFA9, F8A3,
SLC13A3, SFT2D1, GYPA, CA6, TAF6L, LYRM4, TBX2, SZT2, UNC50, RBM44, GAMT, SLC12A2, CDH22, ZMIZ1, NYNRIN, ACAP2, SCARA5, RGS12, TTI2, SEBOX, OST4, ZNF287, SLC45A2, NXPH3, ACTR2,
CIMAP1A, MRGPRF, ZSCAN9, TIMM50, ANKRD34C, LSM12, AURKB, PNPLA8, AVPR1A, FCAMR, CHRNA5, HELQ, PDP2, CCDC89, PTCHD1, ZEB2, MBOAT4, LIN54, ESR1, FAM227B, ATM, FAR2, SIK1, CD55, G3BP2,
TMEM176A, ZIC1, PIWIL1, ZNF730, ZNF121, LIPK, RAB7A, GPR107, ETV3L, CRNKL1, DCAF17, GALNT15, SLC18A2, RNF180, EMP1, SLC38A10, EIF2B4, R3HDM1, ERVV-1, TMEM98, NONO, NF2, CPVL, SENP6, ARRB2,
RALA, SLC35C1, RHOV, ARHGEF9, CCDC25, NLGN4X, SGIP1, RAD23B, MLLT3, SLFNL1, GDF1, TPRG1, TAL2, CCDC77, AKR1B10, DNAJC5G, GFRA3, YIPF3, NISCH, LRIT3, CDK14, SEMA3C, NHLRC2, SUPT6H, PDK1,
ENTREP3, FANCE, RNF181, PRADC1, SRPK1, DNAJC17, SLC7A9, TXNL4B, MYO5B, RASD2, PCSK6, REV1, NR2C1, TMEM258, SAV1, TTC27, ITFG1, UGT1A1, SCAF1, MDH1B
